# Familial Thrombocytosis

Organism: Homo sapiens
Source: Harmonizome dataset DisGeNET Gene-Disease Associations
Set type: disease
Association: gene-disease associations curated from genetic association studies
Measurement: genetic association by data aggregation from genome-wide association and other genetic association studies

Genes (7):
MPL, JAK3, THPO, ABL1, CD177, JAK2, TPO

Link: https://www.disgenet.org/browser/0/1/0/C4303761
